Organism: Homo sapiens
Source: DisGeNET, all sources
Class: Disease or Syndrome

Score below 0.1, mostly text-mined (54):
- TYR (tyrosinase)
- SOX10 (SRY-box transcription factor 10)
- RAB27A (RAB27A, member RAS oncogene family)
- MITF (melanocyte inducing transcription factor)
- OCA2 (OCA2 melanosomal transmembrane protein)
- HPS1 (HPS1 biogenesis of lysosomal organelles complex 3 subunit 1)
- MYO5A (myosin VA)
- GPR143 (G protein-coupled receptor 143)
- POMC (proopiomelanocortin)
- AP3B1 (adaptor related protein complex 3 subunit beta 1)
- SLC45A2 (solute carrier family 45 member 2)
- MLPH (melanophilin)
- RHOA (ras homolog family member A)
- CLCN7 (Cl-/H+ antiporter 7)
- CSF2 (colony stimulating factor 2)
- DCT (dopachrome tautomerase)
- FGL1 (fibrinogen like 1)
- MLANA (melan-A)
- MTOR (mechanistic target of rapamycin kinase)
- GABRB3 (gamma-aminobutyric acid type A receptor subunit beta3)
- GLI3 (GLI family zinc finger 3)
- LAMC2 (laminin subunit gamma 2)
- LTBR (lymphotoxin beta receptor)
- MC1R (melanocortin 1 receptor)
- NFKB1 (nuclear factor kappa B subunit 1)
- PLXNA2 (plexin A2)
- RANBP2 (RAN binding protein 2)
- RPE (ribulose-5-phosphate-3-epimerase)
- CXCL11 (C-X-C motif chemokine ligand 11)
- FSCN1 (fascin actin-bundling protein 1)
- TCOF1 (treacle ribosome biogenesis factor 1)
- TNF (tumor necrosis factor)
- TP53 (tumor protein p53)
- TRP-AGG2-6 (tRNA-Pro (anticodon AGG) 2-6)
- TYRP1 (tyrosinase related protein 1)
- UBE3A (ubiquitin protein ligase E3A)
- UROD (uroporphyrinogen decarboxylase)
- TNFSF14 (TNF superfamily member 14)
- ZEB2 (zinc finger E-box binding homeobox 2)
- FIG4 (FIG4 phosphoinositide 5-phosphatase)
- HDAC5 (histone deacetylase 5)
- HPS5 (HPS5 biogenesis of lysosomal organelles complex 2 subunit 2)
- DKK1 (dickkopf Wnt signaling pathway inhibitor 1)
- SASH1 (SAM and SH3 domain containing 1)
- POFUT1 (protein O-fucosyltransferase 1)
- CABIN1 (calcineurin binding protein 1)
- BACE1 (beta-secretase 1)
- RAB38 (RAB38, member RAS oncogene family)
- VAC14 (VAC14 component of PIKFYVE complex)
- EPG5 (ectopic P-granules 5 autophagy tethering factor)
- HPS3 (HPS3 biogenesis of lysosomal organelles complex 2 subunit 1)
- PIKFYVE (phosphoinositide kinase, FYVE-type zinc finger containing)
- SLC24A5 (solute carrier family 24 member 5)
- RTL1 (retrotransposon Gag like 1)

Disease: ALBINOIDISM, OCULOCUTANEOUS, AUTOSOMAL DOMINANT
UMLS: C1876214
